Compound: Tandutinib
Species: Homo sapiens
Database: DSigDB
Evidence: kinase inhibitor profiling, RBC panel

Targets (1):
- PDGFRA (platelet derived growth factor receptor alpha): 11.06% of control activity at 0.5uM
